# GOMF_DELTA_CATENIN_BINDING

Organism: Mus musculus
Source: MSigDB 2026.2.Mm, GO molecular function

delta-catenin binding

Members (13):
Abl1, Ccdc85b, Cdh24, Cdh26, Ctnnb1, Cttn, Dact1, Dact2, Dact3, Plekha7, Plpp3, Ptprj, Ptprt

Exact source: GO:0070097
